# WAY-325875

Organism: Homo sapiens
Source: Probes & Drugs

Targets (7):
- GAA (alpha glucosidase): biochemical pActivity 4.7
- KDM4E (lysine demethylase 4E): biochemical pActivity 4.45
- NPC1 (NPC intracellular cholesterol transporter 1): biochemical pActivity 5.6
- RAB9A (RAB9A, member RAS oncogene family): biochemical pActivity 5.8
- RORC (RAR related orphan receptor C): biochemical pActivity 4.72
- SMN1 (survival of motor neuron 1, telomeric): biochemical pActivity 4.9
- TP53 (tumor protein p53): biochemical pActivity 4.85
